CHiP NANOG-18358816
Mus musculus, Enrichr library ESCAPE

Study: PMID:18358816
Set type: gene sets from embryonic stem cell studies: binding targets, perturbation responses, interactions and screen hits
Resource: http://www.maayanlab.net/ESCAPE/

Genes (1231):
Rbm18, Ptpn12, Cdkn1b, Nsmaf, Uba3, Porcn, Arl6ip5, Or10x4, Vim, LOC554327, Cdca2, Agtrap, Zfp467, Ccdc187, Hyal3, Tgif2, Lysmd3, Apoa1, Kctd9, Neil2, Pla2g10, Slc18a3, Bcar1, Tmem138, Tcl1,
Cdx1, Gnrh1, Rhbdd2, Zfp532, Paqr7, Ifitm7, Nr0b1, Glrx2, Atl3, Bora, Sox2, Zic5, Max, Zfp608, Syt17, Rhd, Tomm6, Abhd17c, Eef2k, B3gnt7, Prpf3, Spry2, Gjb3, Tial1, Nabp1,
Rps10, Tprkb, Krt85, Id1, Kcnip2, Eif4e1b, Pdcd7, Ect2, Ttl, Kdm8, Ufsp2, Amt, Ermardl2, Grsf1, Nid2, Tex264, Il6st, Smndc1, Mdh1b, Rnft2, Bmi1, Plat, Mtss1, Slc25a21, Abhd2,
Akap1, Smim11, Prr13, Rplp2, Il18rap, Mier1, Klrb1c, Park7, Cbx5, Tfpi, Aaas, Hexim1, Arih2, Epcam, Cep128, Jarid2, Mcee, Zdhhc14, Cep70, Nefl, Klf5, Cdh20, Oas2, Nudt13, Dapp1,
Sall1, Trappc5, Nptx2, Nras, Spsb2, Kdm4a, Mgat3, Ift70a1, Ftsj3, Tbx20, Cdc45, Cabcoco1, Ntn1, Calhm2, 2410137M14Rik, Enpp3, Notch4, Ccnf, Ankle2, Ddah1, Snx12, Myo1g, Shc1, Stag1, Ndufs8,
Ren1, Gp5, Coprs, Nfib, Plekha3, Nqo1, Dnd1, Reno1, Abca8b, Slc25a40, Brinp3, Cd274, Pccb, Cacna1e, Lpp, Snx10, Mrps23, Pidd1, Pitpnb, Ier5, Nek8, Spire2, Spmap1, 4831426I19RIK, Chat,
Bcl3, Irx4, Gclm, Galnt1, Msc, Fxyd4, Gchfr, Ttc23, BC057371, Mcl1, Dok5, H2bc22, Asns, Arhgap8, Cmklr2, Slc27a2, Tnfrsf19, Primpol, Slc25a5, Kmt2b, Rbbp7, Ccdc85a, Chmp1b, Morc2b, BC010787,
Fubp3, AW049829, Lamc1, Scd1, Gbx2, Slco4a1, Zfp512, Snx24, Lnpep, Nkain4, Pacs1, Sin3a, Selenot, Zfp36l1, Spred2, Tfap2a, Strm, Lmbrd2, Scgn, Aox1, Alpl, OTTMUSG00000010673, G2e3, Socs3, BC002059,
Nr3c1, Aqp11, Pbld2, Hps1, 9630014M24Rik, Lhx1, Rab20, Ctc1, Baiap2, Shc4, Prpf31, Hopx, Abhd16a, Fzd8, Ssbp3, Zscan10, Fam76b, Rbm14, AI846148, Krt42, Klk7, Ulk1, Krt23, Fahd2a, Eif4a2,
Bmp4, Plaur, Osr2, Shf, Hs3st3b1, Map7, Txndc5, Esrp1, Stat2, Plrg1, Ammecr1l, Atp5mc1, Syt3, Ercc1, Agpat1, Slc1a3, Ppp1r15b, Hhip, Tcea1, Cbr3, Sdhb, Dnajc21, BC026585, Hmmr, Slc9b1,
Fzd2, Tcirg1, Prkg2, C130021I20Rik, Serpinb13, Selenok, Shkbp1, Ctnna1, Lmo4, Cxxc4, Cdc25c, Gsr, Hnf4g, Terf2, Gjb5, Hsd17b11, Slc35f2, Cacna1c, Maco1, Zfp704, Ccn2, Fam162a, Rhof, H1f5, Dab1,
Il13, Chml, Utf1, Clpb, Mzt1, Rax, Eras, AY702102, B3GNT1, Frat2, Sumo3, Cnot10, Flad1, Zfp819, Cfap96, Pdpk1, Rasgrp2, Dppa3, Zfp428, Tradd, Eya1, Ahcy, Lrrc2, Fign, Phactr1,
Zscan2, Aldh1a2, Hnrnpa1, Slc12a2, Tubb4b, Cntd1, Borcs7, Sparc, Bphl, Gipc2, N4bp3, Dnai7, Pmpcb, Cript, Dhrs3, Ifitm5, Wasf3, Rnf182, Irf2bpl, Slc11a1, LOC432825, Pip4k2a, Prrg2, Fam120c, Ninj1,
Mzf1, Cops4, Tubb2b, Rbmx, S1pr5, Atg14, F11r, Nkiras2, Gpr152, Epc2, Acp6, Frs3, Il2rg, Taf1c, Reep3, Dcaf11, Mobp, Rbm41, Zfp566, Klf11, Fam13b, Dkk1, Eid3, Otx2, Med12,
Fgf4, Klf2, Wdfy3, Vldlr, Trim8, Dnajb6, Tbrg4, Tex56, Dapk1, Rmnd5b, Cd300ld3, Chchd3, Tjp2, Rgs20, Caly, Spic, Serpinb6c, Il20ra, Ufd1, Rdx, Tktl1, Cst13, Slc20a1, Nolc1, Spint1, LOC435970,
Nostrin, Sulf2, Meox2, Tnfaip6, Gjd2, Smap2, Fth1, Spred1, Rps26, Eno4, Lpar4, Nup58, Arhgap12, Actn4, Cd38, Arrb2, Csrp1, AW822216, Nat8f1, Sesn3, Stk35, Brpf1, Pak4, Timm17b, Alg12,
Cbx1, Socs7, Cd24a, Shisa2, Bcl2a1b, Snupn, Map3k3, Enc1, Krt1, Trmt1l, Pdgfa, Adamts7, Asxl1, BC025920, Krabd5, Hesx1, Slc7a3, Shcbp1l, Mgat4e, Sdc2, Gja1, Matcap1, Tapbp, Plekhf2, Ldhb,
Nodal, Katnal1, Mcts1, Klhdc7a, Tmprss11d, Plin3, Kifc3, Idh1, Dgke, Trap1, Pkn3, Cckar, Sftpd, Rfx4, Txnl4a, Mtrf1l, Pde6d, Zfp189, Uck2, Zswim9, Cyb561, Ano9, Ist1, Cela2a, Tpd52,
Emc4, Sdccag8, Pirt, Snurf, Zfp260, Galnt14, Prps1, Adra2a, H3f3b, Ptrh2, Spats1, Basp1, Tm9sf3, Spp1, Mix23, Xpo1, Myo5a, Enah, Psmb3, Cyp2u1, Mtus1, Mbtps2, Cyb561a3, Vegfc, Cdca3,
Zfp68, Brms1, Brms1l, Blnk, Nfe2l3, Irx1, Zfp146, Atg101, Etv5, Egf, Rlim, Nicn1, Pcdhgc5, Lrrtm3, Ndc1, Cacybp, Neurod1, LOC380994, Srms, Gpr139, Zfp759, Zfp830, Uhrf2, AK122525, B430319F04Rik, Rnmt,
Eef2kmt, Dync1i2, R3hdm1, Col4a2, Polr3b, Chek2, Igfbpl1, Lrig3, Dctn6, Brd2, Atp5if1, Satb1, Ppil2, Rgs16, Hoxb1, Mybl2, Dnajc30, Fam91a1, Kcnrg, Sacs, Fbxo27, Rtp4, Tle6, Slc7a7, Sars1,
Tcea3, Rpl37a, Vmp1, Pdpn, Smg1, Eloc, Gpa33, Ubb, BC017133, Tbc1d13, Oma1, Klk1, Lhx5, Rbfa, Stac2, Zfp148, Birc6, Ticrr, Lpar6, A730055C05RIK, Atp6v0a2, Trim2, Kdm5b, Blvra, Lefty2,
Sypl2, Fastkd2, Rnf225, Mgat4f, Ccdc60, Lyrm1, Tut1, Slc9a2, Oxct2a, Ank3, Mrpl50, Ptges, Lenep, Otud7b, Slc5a11, Kat7, Ppm1b, Pou2f1, Smcr8, Ppm1a, A830073O21Rik, Frs2, Ccdc163, Tbrg1, Psat1,
B530045E10Rik, Usp48, Kng2, Pax6, Akap19, Aurkb, Hsdl2, Apoa2, Adipor2, Gid8, Nup35, Dbf4, Fam20b, Tle3, Tbc1d9, 4933434M16Rik, Mif, Zc3hav1, Cyb5rl, Fgb, Sox13, Tfpt, Zfp57, Wrap53, Gad2,
Bag2, Gpr19, Mtcl3, Slc25a36, Prcc, Tlcd3a, Nsl1, Pipox, Ly96, Fgf5, Tent2, Lurap1l, Tmx2, Ogt, Ralgps2, D930048N14Rik, Sod2, Sms, Rpp25, Cobl, D630039A03Rik, Slc44a4, Ptf1a, Tubb5, Mb21d2,
Nectin3, Hoxb13, Evx1, Lrif1, Susd6, Oas1a, Dpysl4, Zc3h3, AK162044, Gstt3, Usp44, Kcnmb2, Ccdc38, Rcn1, Gsc, Pakap, Vcp, Btn2a2, Nkx3-2, Idua, Ctbp2, Pcdhgb7, Mta2, Zfp37, Rigi,
Tufm, Spink1, Pcdhga11, Snx5, Sall4, Sly, Rai14, Flrt3, Dnajc7, Abhd11, Mphosph10, Mob4, Cst3, Zfp182, Pnpla2, Nkain3, Hdgf, Anp32a, Nhej1, Lrrn2, Klf9, Ndufs5, Neurog1, Bud23, Bach2,
Zw10, Plekha1, 6030445D17Rik, Rpap1, Ampd3, Ctdsp1, A730036I17Rik, Slc15a1, Galr2, Med19, Atg2a, Mapk4, Pcdhgb6, Fam53c, Dusp6, Brca1, Tmem161a, Stmn2, Slc12a4, Otop1, Alg13, Cops7b, Patz1, Hnrnpl, Kcne2,
Plekhg3, AI595406, Kat2b, 4930503B20Rik, Dnai4, Ror1, Itgb6, Slc46a3, Nosip, Mb, A2m, Pam16, Ifitm2, Phf11d, Dhps, Kit, Coa3, LOC432637, M6pr, Ubxn2a, Platr26, AW548124, Map10, Dennd2c, Has2,
Casp3, Tmem131, Kpnb1, Os9, Bcl2a1d, Zfp607b, Liph, Adrb2, Msh6, Fbp1, Mplkip, Rars1, Ppp1r14d, Trak2, MGC117846, Igfbp2, Rif1, Lgi1, Stambpl1, Sepsecs, Fbxo15, Dido1, Dpysl3, Edn1, Crct1,
Gtf2a1, Trim44, Mrpl37, Mup4, Fbxl8, Cks2, Map1lc3b, Fgd4, BC051628, Hsp90ab1, 4930583K01Rik, Ranbp1, Tbl1x, Twsg1, Creld2, Tubb3, Invs, Zfp521, Rpe, BC107364, Tmeff1, Myh9, Xrn2, Gjb4, Zfp42,
Igf1, Trim25, Dnmt3a, Ifitm1, Ms4a10, Tbx3, Rab8a, Ppp2r2a, Wnt8a, Chst10, Rnf5, Casq2, Cerkl, Ppip5k2, Patj, Golph3l, Pla2g4e, Pdyn, Slc5a1, Glul, Fkbp7, Ifrd1, 9530056K15Rik, Zfp689, Celsr1,
Ldb1, Bhlhe41, Unk, Gbp5, Usp43, Mal, Acot9, Ankrd52, Hinfp, Oas1g, NAT6, Kifc1, Slc7a9, Dll4, Slc25a17, Stard4, Vangl1, Slc39a14, Spry4, A730049H05Rik, Ccdc12, Pphln1, Rab38, Sparcl1, Csad,
Arid3b, Gsta4, Slc13a2, Rps21, Pax7, Hoxd4, Mctp2, Upp1, Cstf1, Nrsn1, Atp8a1, Rgs14, Txlng, Ttll6, Cenpa, Eif3k, Eral1, Dll1, Pot1b, BC029169, L3mbtl2, Vmn1r226, Rae1, Sfrp1, Zfp595,
Tgif1, Cox20, Fh1, Htr1b, Tle4, Wsb2, Lman2, Zbtb32, Elk3, Raly, Zfp354a, Msx2, Ttc39b, Atp1b1, Plekhf1, Ddx56, Rarg, Trim23, Itga1, Ei24, Coq5, Gm525, Angel2, Asphd2, Trp53bp1,
Prr11, Ppp2r2b, MGC99845, Epb41, Smarcc2, Tex11, Exoc3l, Paqr3, Ankrd10, Mims1, LOC434197, Sirpa, Them7, BC051244, Rerg, Fn1, Rnf41, Srsf11, Rxfp3, Tagln2, Ankrd1, Tspan17, Tfcp2l1, Fcgr2b, Lrrc34,
Rybp, Pdk1, Aurka, Kdm2b, Nfkbia, BC043301, Cipc, Hlf, Fzd10, Adam19, Hikeshi, Cfc1, Cdc42ep4, Acsbg2, Pkmyt1, Tnfaip8, Secisbp2, Thap2, Ifngr2, Vstm5, T2, Dusp12, Gabrg1, Msln, Dio3,
Erp44, Rest, Ackr3, Or2a25, Parp6, Raet1a, Man1a, Map4k1, Grep1, Cux1, Mycn, Tmem192, Igf2bp3, Dll3, LOC433801, Ndufb2, Hsp90aa1, Pcgf2, Ppp1r1a, Trmt2a, Sash1, F13b, AF397014, Scgb3a1, Fem1a,
Prmt8, Tgm3, Usp5, Zfc3h1, B4galt1, Thy1, Mcm3, Cdk11b, Zic2, Rangap1, Or2b11, H3c11, Neurl1a, Ptch1, Dnah14, Sall3, Thbs2, Cdh3, Sspo, Oas1b, Trappc13, Ccr6, Rbbp5, Smarcal1, Ccdc159,
Cdk5r2, Slc19a3, BC060267, Shroom3, Zkscan17, Tdh, Large1, Defb1, Chchd1, Hs6st2, Slc6a1, Pkia, Rnf10, Cd59b, Aasdhppt, Cct8, Has3, Plscr1, Etfbkmt, BC042698, Utp11, Tmod3, Adgra2, Swt1, B3gat3,
Rai1, Syt14, Cdhr1, Selenoh, Lamc2, Snhg16, Gabbr1, Gpc4, Aldh2, Cep57, Fgfr2, Nanog, Nit2, Tspan9, Grap2, Id2, Cacna2d1, Pofut4, Uts2r, Pef1, Dnajc27, Cd180, Polg, Gtpbp4, Ube2o,
Hyal1, Ccdc28a, Gpd2, Kmo, Kbtbd3, Ptpn3, Sapcd1, Hmgcr, Ptgfrn, Cd37, Rbm6, Nudcd2, Camk1g, Mreg, Arfgap2, Ube2d3, Mapk1ip1, Gm5113, Scrt1, Wdr47, Plgrkt, Rad54l, Lrpap1, Shoc2, BC052040,
She, Nsf, Top3a, Cpsf4l, BC043934, Steap4, Zfp13, Cnr1, Hars2, Zfr2, Plpp1, C79267, T, Abcg2, Pcdhgc4, H2ac22, Mbp, Arf2, Commd3, Eif2ak3, 2210418O10Rik, Cdk6, Hexb, Ckap2l, Mtmr12,
Tspan14, Cox10, Elavl2, Mgat4c, Cripto, Grk3, Akap12, Birc2, Phc1, Ufm1, Capsl, Slc25a1, Slc6a15, Nbr1, Tlcd1, Nfe2l2, Oaz2, Tbl1xr1, Nucks1, Ppp6r3, Hnrnpdl, Yars2, Mib2, Flcn, Stt3b,
Fryl, Picalm, Pdlim1, Cd59a, Cited2, Fam25a, Nufip2, Sinhcaf, Rfx1, Mrrf, Pde6h, Tomm40l, Plce1, Khsrp, Tars2, Mthfd1, Slc25a20, Arsa, Dnajc8, Krt17, Snrpn, Hck, Eif2b5, Hsf4, Creg1,
Itpk1, Tfap4, Aanat, Runx1t1, Etfrf1, Dennd1b, Olig2, Grhl3, BC024479, Mlxip, Slc25a51, Dcun1d3, Ren2, Hdac10, Tdrd3, Nkx2-2, A930012O16Rik, BC089491, Pou5f1, Calcoco2, Gbp2b, OTTMUSG00000015762, Mettl6, Got1, Ska2,
Mllt6, Col18a1, Saa3, Stk38, Ephx2, Dst, Ado, Gnpnat1, Fgfbp1, Ptger2, Zfp369, Arhgap26, Oas1d, A430033K04Rik, Sez6, Olfml2a, Zbtb44, BC066028, Elmo1, Fbf1, Kcnb1, Gadd45g, Dyrk3, Zcrb1, Srp14,
Prap1, Epc1, Serinc5, Bmerb1, Atad2b, Gtf2h4, Mettl9, Stk40, Creb3, Alcam, Ccp110, Tspan15, Tfap2c, Armcx1, Ppp2r5b, Pgap6, Emb, Zfp764l1, Nck2, Rpl10, Pigf, Gm10643, Susd2, Pdgfc, Radil,
Dgkeos, Mphosph8, Kcnh7, Pqbp1, Etv1, Btbd9, Sgk1, E2f4, Atcay, Rnf13, Gpr83, Mmachc, Hoxd12, Cbx7, Cd3e, Chd9, Zfp280c, Pcdhga9, Zfp444, Dixdc1, Itgb3bp, BC020077, Tm4sf5, Zfp280b, Sptbn2,
Slc35b4, Sec61g, Dnai3, Nabp2
